Relations of Homo sapiens PTCD2 in curated interaction databases, through Pathway Commons

PTCD2 interacts with APP (IntAct/BioGRID) [PMID 28514442]; CA6 (BioGRID) [PMID 33961781]; CCNF (BioGRID) [PMID 36114006]; CDH8 (IntAct/BioGRID) [PMID 28514442]; CHMP4B (BioGRID) [PMID 31586073]; CLEC14A (IntAct/BioGRID) [PMID 28514442]; COP1 (BioGRID) [PMID 33961781]; ECT2 (BioGRID) [PMID 31586073]; GTF2A1 (IntAct/BioGRID) [PMID 26186194, 28514442, 33961781]; HLA-E (IntAct/BioGRID) [PMID 26186194, 28514442]; KIF23 (BioGRID) [PMID 31586073]; KLRG2 (BioGRID) [PMID 33961781]; LRP1 (IntAct/BioGRID) [PMID 28514442]; MID1 (IntAct/BioGRID) [PMID 32296183]; MID2 (IntAct/BioGRID) [PMID 25416956, 32296183]; MOV10 (BioGRID) [PMID 22658674]; NAA10 (BioGRID) [PMID 33961781]; NTRK3 (IntAct/BioGRID) [PMID 28514442, 33961781]; NXF1 (BioGRID) [PMID 22658674]; RAMP2 (BioGRID) [PMID 33961781]; RAMP3 (BioGRID) [PMID 33961781]; SALL2 (IntAct/BioGRID) [PMID 28514442, 33961781]; SFTPA2 (BioGRID) [PMID 33961781]; SH2D3C (IntAct/BioGRID) [PMID 31980649]; SLAMF1 (BioGRID) [PMID 26186194].
PTCD2 interacts with SLAMF7 (IntAct/BioGRID) [PMID 26186194, 28514442, 33961781]; TMEM154 (BioGRID) [PMID 33961781]; TNFSF8 (BioGRID) [PMID 33961781]; TRIM32 (IntAct/BioGRID) [PMID 25416956, 32296183]; USP49 (IntAct/BioGRID) [PMID 32296183]; VSIG4 (IntAct/BioGRID) [PMID 26186194, 28514442, 33961781]; VTN (IntAct/BioGRID) [PMID 28514442, 33961781].